# mannosylation

Organism: Homo sapiens
Source: Harmonizome dataset GO Biological Process Annotations 2015
Set type: biological process

The covalent attachment of a mannose residue to a substrate molecule. (Gene Ontology, GO_0097502)

Genes (30):
- ALG1 (ALG1 chitobiosyldiphosphodolichol beta-mannosyltransferase)
- ALG11 (ALG11 alpha-1,2-mannosyltransferase)
- ALG12 (ALG12 alpha-1,6-mannosyltransferase)
- ALG1L1P (ALG1 like 1, pseudogene)
- ALG2 (ALG2 alpha-1,3/1,6-mannosyltransferase)
- ALG3 (ALG3 alpha-1,3- mannosyltransferase)
- ALG8 (ALG8 alpha-1,3-glucosyltransferase)
- ALG9 (ALG9 alpha-1,2-mannosyltransferase)
- B3GNT1
- CRPPA (CDP-L-ribitol pyrophosphorylase A)
- DPM1 (dolichyl-phosphate mannosyltransferase subunit 1, catalytic)
- DPM2 (dolichyl-phosphate mannosyltransferase subunit 2, regulatory)
- DPM3 (dolichyl-phosphate mannosyltransferase subunit 3, regulatory)
- DPY19L1 (dpy-19 like C-mannosyltransferase 1)
- DPY19L2 (dpy-19 like 2)
- DPY19L3 (dpy-19 like C-mannosyltransferase 3)
- DPY19L4 (dpy-19 like 4)
- FKRP (fukutin related protein)
- FKTN (fukutin)
- LARGE1 (LARGE xylosyl- and glucuronyltransferase 1)
- LARGE2 (LARGE xylosyl- and glucuronyltransferase 2)
- PIGB (phosphatidylinositol glycan anchor biosynthesis class B)
- PIGM (phosphatidylinositol glycan anchor biosynthesis class M)
- PIGV (phosphatidylinositol glycan anchor biosynthesis class V)
- PIGZ (phosphatidylinositol glycan anchor biosynthesis class Z (Gwada blood group))
- POMGNT2 (protein O-linked mannose N-acetylglucosaminyltransferase 2 (beta 1,4-))
- POMT1 (protein O-mannosyltransferase 1)
- POMT2 (protein O-mannosyltransferase 2)
- RXYLT1 (ribitol xylosyltransferase 1)
- SDF2 (stromal cell derived factor 2)

Link: http://amigo.geneontology.org/amigo/term/GO:0097502
